Organism: Xenopus tropicalis
Source: Alliance of Genome Resources disease annotations
Evidence codes: IEA electronic annotation

Associated genes (1):
- edaradd (EDAR associated via death domain): implicated via orthology, IEA based on EDARADD (Hsa)

Disease: ectodermal dysplasia 11A
A hypohidrotic ectodermal dysplasia that has material basis in heterozygous mutation in the EDARADD gene on chromosome 1q42-q43.
Identifier: DOID:0111653
Synonyms: ECTD11A; ectodermal dysplasia 11A, hypohidrotic/hair/tooth type, autosomal dominant; HED
Parent terms: is a autosomal dominant disease; is a hypohidrotic ectodermal dysplasia
